dopamine:sodium symporter activity
Danio rerio, Gene Ontology annotations

Enables the transfer of a solute or solutes from one side of a membrane to the other according to the reaction: dopamine(out) + Na+(out) + Cl-(out)= dopamine(in) + Na+(in) + Cl-(in).

Identifier: GO:0005330
Synonyms: dopamine transmembrane transporter activity; dopamine:sodium:chloride symporter activity; sodium/dopamine symporter activity
Parent terms: is a monoamine transmembrane transporter activity; is a sodium:chloride symporter activity
Aspect: molecular function
Evidence codes: IBA biological aspect of ancestor

Genes annotated directly (1):
- slc6a2 (solute carrier family 6 member 2): enables, IBA
